GO term: pseudouridine synthase activity
Species: Canis lupus familiaris
Database: Gene Ontology annotations
Description: Catalysis of the reaction: a uridine in RNA = a pseudouridine in RNA. Conversion of uridine in an RNA molecule to pseudouridine by rotation of the C1'-N-1 glycosidic bond of uridine in RNA to a C1'-C5.
Identifier: GO:0009982
Parent terms: is a intramolecular transferase activity
Child terms with annotated genes: tRNA pseudouridine synthase activity (7)
Aspect: molecular function
Evidence codes: IBA biological aspect of ancestor; IEA electronic annotation

Genes annotated directly: enables, IEA; IBA (6):
- TRUB2 (TruB pseudouridine synthase family member 2)
- RPUSD4 (RNA pseudouridine synthase D4)
- TRUB1 (TruB pseudouridine synthase family member 1)
- RPUSD3 (RNA pseudouridine synthase D3)
- RPUSD2 (RNA pseudouridine synthase domain containing 2)
- DKC1 (dyskerin pseudouridine synthase 1)

Genes annotated directly: enables, IEA (7):
PUS1, PUS10, PUS3, PUS7, PUS7L, PUSL1, RPUSD1
